# Abnormal urinary electrolyte concentration

Organism: Homo sapiens
Source: Human Phenotype Ontology gene annotations

An abnormality in the concentration of electrolytes in the urine.

Genes with this phenotype in their diseases (12):
- ALG5 (ALG5 dolichyl-phosphate beta-glucosyltransferase): Autosomal dominant polycystic kidney disease (ORPHA:730, frequent)
- ALG9 (ALG9 alpha-1,2-mannosyltransferase): Autosomal dominant polycystic kidney disease (ORPHA:730, frequent)
- BICC1 (BicC family RNA binding protein 1): Autosomal dominant polycystic kidney disease (ORPHA:730, frequent)
- DCDC2 (doublecortin domain containing 2): Senior-Boichis syndrome (ORPHA:84081, frequent)
- DNAJB11 (DnaJ heat shock protein family (Hsp40) member B11): Autosomal dominant polycystic kidney disease (ORPHA:730, frequent)
- GANAB (glucosidase II alpha subunit): Autosomal dominant polycystic kidney disease (ORPHA:730, frequent)
- IFT140 (intraflagellar transport 140): Autosomal dominant polycystic kidney disease (ORPHA:730, frequent)
- KCNJ10 (potassium inwardly rectifying channel subfamily J member 10): EAST syndrome (ORPHA:199343, very frequent)
- NEK8 (NIMA related kinase 8): Autosomal dominant polycystic kidney disease (ORPHA:730, frequent)
- PKD1 (polycystin 1, transient receptor potential channel interacting): Autosomal dominant polycystic kidney disease (ORPHA:730, frequent)
- PKD2 (polycystin 2, transient receptor potential cation channel): Autosomal dominant polycystic kidney disease (ORPHA:730, frequent)
- TMEM67 (transmembrane protein 67): Senior-Boichis syndrome (ORPHA:84081, frequent)

Further genes annotated to more specific terms (120):
- PIGT (phosphatidylinositol glycan anchor biosynthesis class T)
- OCRL (OCRL inositol polyphosphate-5-phosphatase)
- TMEM270 (transmembrane protein 270)
- MT-TN (mitochondrially encoded tRNA asparagine)
- MUC1 (mucin 1, cell surface associated)
- GABRA3 (gamma-aminobutyric acid type A receptor subunit alpha3)
- SLC34A3 (solute carrier family 34 member 3)
- EIF4H (eukaryotic translation initiation factor 4H)
- EHHADH (enoyl-CoA hydratase and 3-hydroxyacyl CoA dehydrogenase)
- RRAGD (Ras related GTP binding D)
- MRAP (melanocortin 2 receptor accessory protein)
- FGF23 (fibroblast growth factor 23)
- NR0B1 (nuclear receptor subfamily 0 group B member 1)
- METTL27 (methyltransferase like 27)
- DLG5 (discs large MAGUK scaffold protein 5)
- HNF4A (hepatocyte nuclear factor 4 alpha)
- SURF1 (SURF1 cytochrome c oxidase assembly factor)
- GCM2 (GCM transcription factor 2)
- CYP11B2 (cytochrome P450 family 11 subfamily B member 2)
- CLCNKA (chloride voltage-gated channel Ka)
- GNAS (GNAS complex locus)
- ADCY10 (adenylate cyclase 10)
- ELN (elastin)
- DMP1 (dentin matrix acidic phosphoprotein 1)
- ALDOB (aldolase, fructose-bisphosphate B)
- FASTKD2 (FASTK mitochondrial RNA regulator 2)
- PTH1R (parathyroid hormone 1 receptor)
- GTF2IRD2 (GTF2I repeat domain containing 2)
- CDC73 (cell division cycle 73)
- GTF2I (general transcription factor IIi)
- PPP2R5C (protein phosphatase 2 regulatory subunit B'gamma)
- SLC2A2 (solute carrier family 2 member 2)
- AVPR2 (arginine vasopressin receptor 2)
- GTF2IRD1 (GTF2I repeat domain containing 1)
- TGFB1 (transforming growth factor beta 1)
- KRAS (KRas proto-oncogene, GTPase)
- AMMECR1 (AMMECR nuclear protein 1)
- GATM (glycine amidinotransferase)
- COX10 (cytochrome c oxidase assembly factor heme A:farnesyltransferase COX10)
- BUD23 (BUD23 rRNA methyltransferase and ribosome maturation factor)
- PIK3C2A (phosphatidylinositol-4-phosphate 3-kinase catalytic subunit type 2 alpha)
- CLDN10 (claudin 10)
- MLXIPL (MLX interacting protein like)
- CLIP2 (CAP-Gly domain containing linker protein 2)
- TACO1 (translational activator of cytochrome c oxidase I)
- SCO1 (synthesis of cytochrome C oxidase 1)
- AP2S1 (adaptor related protein complex 2 subunit sigma 1)
- IFT122 (intraflagellar transport 122)
- COX15 (cytochrome c oxidase assembly factor COX15)
- FAM20A (FAM20A golgi associated secretory pathway pseudokinase)
- SLC22A12 (solute carrier family 22 member 12)
- TBL2 (transducin beta like 2)
- TXNRD2 (thioredoxin reductase 2)
- LIMK1 (LIM domain kinase 1)
- HNF1B (HNF1 homeobox B)
- KCNJ16 (potassium inwardly rectifying channel subfamily J member 16)
- BSND (barttin CLCNK type accessory subunit beta)
- PHEX (phosphate regulating endopeptidase X-linked)
- NRAS (NRAS proto-oncogene, GTPase)
- MC2R (melanocortin 2 receptor)
- CLDN16 (claudin 16)
- CLCN5 (Cl-/H+ antiporter 5)
- MAGED2 (MAGE family member D2)
- KCNJ18 (potassium inwardly rectifying channel subfamily J member 18)
- KCNJ5 (potassium inwardly rectifying channel subfamily J member 5)
- NCF1 (neutrophil cytosolic factor 1)
- VPS37D (VPS37D subunit of ESCRT-I)
- BTNL2 (butyrophilin like 2)
- CLDN19 (claudin 19)
- KCNJ1 (potassium inwardly rectifying channel subfamily J member 1)
- CLCNKB (chloride voltage-gated channel Kb)
- ABCC6 (ATP binding cassette subfamily C member 6)
- HRAS (HRas proto-oncogene, GTPase)
- FKBP6 (FKBP prolyl isomerase family member 6 (inactive))
- MEN1 (menin 1)
- SLC12A3 (solute carrier family 12 member 3)
- CYP21A2 (cytochrome P450 family 21 subfamily A member 2)
- ATP1A1 (ATPase Na+/K+ transporting subunit alpha 1)
- ATP6V0A4 (ATPase H+ transporting V0 subunit a4)
- SERPINA6 (serpin family A member 6)
- STX1A (syntaxin 1A)
- FCGR2A (Fc gamma receptor IIa)
- HSD3B2 (hydroxy-delta-5-steroid dehydrogenase, 3 beta- and steroid delta-isomerase 2)
- TNFRSF11B (TNF receptor superfamily member 11b)
- ATP7B (ATPase copper transporting beta)
- NDUFAF6 (NADH:ubiquinone oxidoreductase complex assembly factor 6)
- FXYD2 (FXYD domain containing ion transport regulator 2)
- SCNN1A (sodium channel epithelial 1 subunit alpha)
- COX6B1 (cytochrome c oxidase subunit 6B1)
- CYP11B1 (cytochrome P450 family 11 subfamily B member 1)
- CYP11A1 (cytochrome P450 family 11 subfamily A member 1)
- DNAJC30 (DnaJ heat shock protein family (Hsp40) member C30)
- INSR (insulin receptor)
- CYP24A1 (cytochrome P450 family 24 subfamily A member 1)
- HLA-DRB1 (major histocompatibility complex, class II, DR beta 1)
- CACNA1S (calcium voltage-gated channel subunit alpha1 S)
- CYP27B1 (cytochrome P450 family 27 subfamily B member 1)
- CFTR (CF transmembrane conductance regulator)
- INPPL1 (inositol polyphosphate phosphatase like 1)
- COA8 (cytochrome c oxidase assembly factor 8)
- SARS2 (seryl-tRNA synthetase 2, mitochondrial)
- ALPL (alkaline phosphatase, biomineralization associated)
- HSD11B2 (hydroxysteroid 11-beta dehydrogenase 2)
- NHERF1 (NHERF family PDZ scaffold protein 1)
- SCO2 (synthesis of cytochrome C oxidase 2)
- ENPP1 (ectonucleotide pyrophosphatase/phosphodiesterase 1)
- CDKN2B (cyclin dependent kinase inhibitor 2B)
- CDKN1B (cyclin dependent kinase inhibitor 1B)
- CTNS (cystinosin, lysosomal cystine transporter)
- BAZ1B (bromodomain adjacent to zinc finger domain 1B)
- CDKN1C (cyclin dependent kinase inhibitor 1C)
- SLC2A9 (solute carrier family 2 member 9)
- CASR (calcium sensing receptor)
- MT-TS1 (mitochondrially encoded tRNA serine 1 (UCN))
- NNT (nicotinamide nucleotide transhydrogenase)
- STAR (steroidogenic acute regulatory protein)
- RFC2 (replication factor C subunit 2)
- SLC34A1 (solute carrier family 34 member 1)
- GNA11 (G protein subunit alpha 11)
- SLC12A1 (solute carrier family 12 member 1)

Identifier: HP:0012591
Synonyms: Urinary electrolyte imbalance
Parent terms: is a Abnormality of urine homeostasis
Child terms with annotated genes: Renal salt wasting (22); Abnormality of urine calcium concentration (74); Abnormal urine potassium concentration (18); Abnormal urine phosphate concentration (41); Abnormal urine chloride concentration (5); Abnormal urine sodium concentration (17); Abnormal urine magnesium concentration (10)
